GOBP_NEGATIVE_REGULATION_OF_DNA_TEMPLATED_TRANSCRIPTION_INITIATION
Homo sapiens, MSigDB 2026.2.Hs, GO biological process

negative regulation of DNA-templated transcription initiation

Exact source: GO:2000143

Members (14):
DR1, SUMO1, HDAC3, CTNNBIP1, NCOR2, NCOR1, HEY2, SIN3B, SIN3A, HMGB1, MYC, ZNF451, DRAP1, THRA
